Set: CTCF_K562_hg19_5 (part 1 of 3)
Species: Homo sapiens
Database: Harmonizome dataset ENCODE Transcription Factor Binding Site Profiles
Set type: transcription factor binding site profile
Association: gene-transcription factor binding site profile associations by binding of transcription factor near transcription start site of gene in cell line
Measurement: transcription factor DNA-binding by ChIP-seq

Genes (7820):
A2ML1, AAA1, AAAS, AADAT, AAK1, AAMDC, AAMP, AANAT, AARS2, AARSD1, AASDHPPT, ABCA1, ABCA15P, ABCA17P, ABCA2, ABCA3, ABCB10, ABCB6, ABCB8, ABCC1, ABCC10, ABCC4, ABCC5, ABCD1, ABCD4,
ABCE1, ABCF2, ABHD1, ABHD14A, ABHD14A-ACY1, ABHD14B, ABHD15, ABHD18, ABHD3, ABHD4, ABHD5, ABHD6, ABHD8, ABI1, ABITRAM, ABLIM3, ABO, ABR, ABT1, ABTB2, ABTB3, ACAA1, ACACA, ACAD10, ACAD11,
ACAD8, ACADVL, ACAP2, ACAP3, ACAT1, ACBD3, ACBD4, ACBD5, ACBD6, ACBD7, ACCS, ACER2, ACER3, ACHE, ACIN1, ACKR1, ACOT11, ACOT13, ACOT7, ACOX1, ACOX3, ACP2, ACRV1, ACSF2, ACSL3,
ACSM1, ACSS2, ACTB, ACTL10, ACTL6A, ACTL7B, ACTL8, ACTL9, ACTR1A, ACTR1B, ACTR3, ACTR3B, ACTR3C, ACTR8, ACVR1, ACVR1C, ACY1, ACYP2, ADA, ADAM11, ADAM12, ADAM15, ADAM17, ADAM30, ADAM8,
ADAM9, ADAMTS10, ADAMTS14, ADAMTS15, ADAMTS16, ADAMTS17, ADAMTS19, ADAMTS3, ADAMTS5, ADAMTS7, ADAMTS8, ADAMTS9, ADAMTS9-AS2, ADAMTSL2, ADAMTSL4, ADAMTSL5, ADCK1, ADCK2, ADCK5, ADCY4, ADCY5, ADCYAP1, ADD2, ADGRA2, ADGRB2,
ADGRB3, ADGRE2, ADGRE5, ADGRG3, ADIPOR1, ADIRF, ADISSP, ADK, ADM, ADNP, ADORA1, ADORA2B, ADPGK, ADPRM, ADPRS, ADRA1B, ADRA2A, ADRA2B, ADRA2C, ADRB3, ADRM1, ADSL, ADSS1, ADSS2, AEN,
AFDN, AFDN-DT, AFF1, AFG2B, AFG3L2, AFMID, AFP, AFTPH, AGA, AGAP2, AGAP3, AGBL2, AGBL3, AGER, AGFG1, AGMAT, AGO1, AGO2, AGPAT5, AGPS, AGRN, AGTRAP, AHCTF1, AHCY, AHCYL1,
AHDC1, AHI1, AHI1-DT, AHNAK, AHSA1, AHSA2P, AHSG, AHSP, AIF1L, AIG1, AIMP2, AIP, AIPL1, AIRIM, AJAP1, AJM1, AJUBA, AK3, AK9, AKAP1, AKAP5, AKAP8L, AKIRIN2, AKR1A1, AKR1B1,
AKR1B15, AKR7A2, AKR7A2P1, AKT1, ALAD, ALAS1, ALDH16A1, ALDH1A2, ALDH1B1, ALDH2, ALDH3B1, ALDH5A1, ALDH6A1, ALDH9A1, ALDOC, ALG10, ALG10B, ALG11, ALG13, ALG1L1P, ALG3, ALG5, ALG8, ALG9, ALK,
ALKBH1, ALKBH2, ALKBH4, ALKBH5, ALKBH8, ALMS1, ALOX12P2, ALOXE3, ALPK3, ALPL, ALS2CL, ALYREF, AMBP, AMDHD2, AMFR, AMIGO2, AMIGO3, AMMECR1L, AMN1, AMZ1, ANAPC1, ANAPC10, ANAPC11, ANAPC2, ANAPC4,
ANAPC5, ANAPC7, ANGEL1, ANGEL2, ANGPT1, ANGPT2, ANGPTL4, ANGPTL5, ANKFY1, ANKH, ANKIB1, ANKK1, ANKLE1, ANKLE2, ANKMY1, ANKMY2, ANKRD10, ANKRD11, ANKRD12, ANKRD13B, ANKRD13C, ANKRD13C-DT, ANKRD13D, ANKRD16, ANKRD17,
ANKRD18A, ANKRD18B, ANKRD18DP, ANKRD19P, ANKRD2, ANKRD20A11P, ANKRD20A2P, ANKRD20A3P, ANKRD20A4P, ANKRD20A5P, ANKRD26P3, ANKRD27, ANKRD28, ANKRD30BL, ANKRD31, ANKRD36, ANKRD36B, ANKRD37, ANKRD39, ANKRD44, ANKRD46, ANKRD50, ANKRD52, ANKRD53, ANKRD6,
ANKRD63, ANKS1A, ANKS6, ANLN, ANO1, ANO3, ANO5, ANO6, ANO8, ANO9, ANP32B, ANP32E, ANTKMT, ANTXR1, ANXA2P2, ANXA2R, ANXA4, ANXA5, ANXA6, ANXA7, AOC2, AP1AR, AP1G2, AP1S1, AP1S2,
AP2A2, AP2M1, AP2S1, AP3B1, AP3M1, AP3M2, AP3S1, AP4B1, AP4E1, AP5S1, APAF1, APBA1, APBA2, APBA3, APBB1, APBB2, APBB3, APC, API5, APLF, APLP2, APOA1, APOA5, APOB, APOBEC1,
APOBEC3B, APOBEC3C, APOC1, APOC2, APOC4, APOC4-APOC2, APOD, APOE, APOL2, APOL4, APOL5, APOM, APOO, APP, APPL2, APRT, AQP10, AQP11, AQP3, AQP6, AQP7, AQP8, AQR, ARAF, ARAP1,
ARB2A, ARC, ARF1, ARF3, ARF4, ARF5, ARF6, ARFGAP2, ARFGEF1, ARFGEF2, ARFIP1, ARFRP1, ARG2, ARHGAP11A, ARHGAP11B, ARHGAP12, ARHGAP21, ARHGAP22, ARHGAP26, ARHGAP27, ARHGAP4, ARHGAP40, ARHGAP42, ARHGAP5, ARHGAP5-AS1,
ARHGAP6, ARHGDIA, ARHGEF1, ARHGEF12, ARHGEF16, ARHGEF17, ARHGEF2, ARHGEF39, ARHGEF40, ARID1A, ARID1B, ARID2, ARID4B, ARID5A, ARID5B, ARIH1, ARIH2, ARIH2OS, ARK2N, ARL15, ARL2, ARL2-SNX15, ARL2BP, ARL3, ARL4A,
ARL5C, ARL6IP1, ARL6IP4, ARL6IP6, ARL8B, ARMC1, ARMC10, ARMC12, ARMC5, ARMC6, ARMCX5, ARMCX5-GPRASP2, ARMCX6, ARMH3, ARPC1A, ARPC3, ARPC5, ARPC5L, ARPP19, ARRB1, ARRB2, ARRDC3, ARSA, ARSB, ARSK,
ART1, ART4, ARTN, ARV1, ARVCF, ASAH1, ASAP2, ASAP3, ASB1, ASB12, ASB13, ASB3, ASB6, ASB8, ASB9P1, ASCC2, ASCL2, ASF1A, ASF1B, ASGR1, ASIC1, ASL, ASNSD1, ASPHD1, ASRGL1,
ASTL, ATAD1, ATAD2, ATAD2B, ATAD3A, ATCAY, ATF1, ATF2, ATF4, ATF6, ATF6B, ATF7IP, ATG101, ATG12, ATG13, ATG16L1, ATG16L2, ATG2A, ATG4C, ATG7, ATL1, ATL2, ATL3, ATM, ATMIN,
ATN1, ATOSA, ATOSB, ATOX1, ATP13A1, ATP1A1, ATP1B1, ATP1B3, ATP2A1, ATP2A2, ATP2B2, ATP2B4, ATP5F1D, ATP5F1E, ATP5MC2, ATP5MC3, ATP5ME, ATP5MG, ATP5MJ, ATP5MK, ATP5PF, ATP5PO, ATP6AP1, ATP6V0A1, ATP6V0A4,
ATP6V0B, ATP6V0C, ATP6V0CP3, ATP6V0D1, ATP6V0E1, ATP6V0E2, ATP6V1A, ATP6V1D, ATP6V1F, ATP6V1G1, ATP6V1G2, ATP7A, ATP7B, ATP8B2, ATP8B3, ATP9B, ATXN1, ATXN2, ATXN2L, ATXN3, ATXN7L1, ATXN7L3, ATXN7L3B, AUP1, AURKAIP1,
AVIL, AVPI1, AVPR1A, AXDND1, AXIN1, AXIN2, AZGP1P1, AZI2, AZIN1, B2M, B3GALNT2, B3GALT4, B3GALT6, B3GAT2, B3GAT3, B3GLCT, B3GNT2, B3GNT5, B3GNT7, B3GNT8, B4GALNT1, B4GALNT4, B4GALT3, B4GALT4, B4GALT7,
BACC1, BACE2, BACH2, BAG1, BAG2, BAHCC1, BAHD1, BAIAP2, BAIAP2L1, BAK1, BAMBI, BANF1, BANP, BARHL1, BARX2, BASP1, BASP1-AS1, BATF2, BATF3, BAZ1A, BAZ1B, BAZ2A, BAZ2B, BBIP1, BBOF1,
BBOX1, BBS10, BBS12, BBS2, BBS5, BBS9, BCAM, BCAP29, BCAP31, BCAR3, BCAS4, BCAT1, BCAT2, BCL11A, BCL11B, BCL2, BCL2L1, BCL2L11, BCL2L12, BCL2L13, BCL6B, BCL7C, BCLAF1, BCO2, BCOR,
BCR, BCRP2, BCS1L, BDH2, BDNF, BDNF-AS, BDP1, BECN1, BEND3, BEND6, BEST4, BEX5, BGN, BHLHE40, BHLHE41, BHMT, BICD1, BICD2, BICDL1, BICDL3P, BICRA, BICRAL, BIK, BIRC2, BIRC3,
BIRC6, BIRC7, BIVM, BKGD, BLCAP, BLID, BLM, BLOC1S2, BLOC1S3, BLOC1S4, BLOC1S5, BLOC1S5-TXNDC5, BLTP2, BLTP3A, BLVRB, BMF, BMP1, BMP2K, BMPR1A, BNIP1, BNIP2, BNIP3L, BOD1, BOD1L1, BOLA3,
BOLA3-DT, BORCS5, BORCS6, BPGM, BPHL, BPI, BPIFA2, BPNT1, BPTF, BRAF, BRAP, BRAT1, BRCA1, BRD3OS, BRD4, BRD7, BRD8, BRF2, BRI3, BRI3BP, BRIX1, BRK1, BRMS1, BRMS1L, BRPF1,
BRPF3, BRSK2, BRWD1, BRWD1-AS1, BRWD3, BTBD1, BTBD17, BTBD18, BTBD7, BTC, BTD, BTF3, BTG1, BTG2, BTN2A3P, BTRC, BUB1, BUD23, BUD31, BYSL, BZW1, C10orf71, C11orf16, C11orf24, C11orf71,
C11orf86, C12orf42, C12orf56, C12orf57, C12orf71, C12orf76, C14orf119, C15orf40, C15orf61, C16orf46, C16orf86, C16orf95, C17orf58, C17orf67, C17orf75, C18orf54, C19orf12, C19orf25, C19orf73, C19orf81, C1GALT1, C1orf115, C1orf122, C1orf174, C1orf210,
C1orf220, C1orf226, C1orf35, C1orf50, C1orf52, C1orf54, C1orf56, C1QB, C1QBP, C1QC, C1QL1, C1QL4, C1R, C1RL, C1RL-AS1, C1S, C20orf141, C20orf203, C20orf96, C21orf58, C2CD3, C2CD4A, C2CD5, C2orf42, C2orf81,
C3orf18, C3orf36, C3orf49, C3orf52, C3orf80, C4orf46, C5AR1, C5orf15, C5orf34, C5orf58, C5orf63, C6orf120, C6orf132, C6orf141, C6orf89, C7orf25, C8G, C8orf33, C9orf163, C9orf40, C9orf43, C9orf50, C9orf78, CA1, CA11,
CA13, CA14, CA2, CAAP1, CAB39, CAB39L, CABLES2, CABP1, CABP2, CACNA1H, CACNA1S, CACNB3, CACNG4, CACNG7, CACTIN-AS1, CACYBP, CAD, CADM1, CADPS2, CAGE1, CALB2, CALCB, CALCOCO2, CALHM5, CALM1,
CALM2, CALML3, CALR, CAMK1D, CAMK2G, CAMK4, CAMKK1, CAMKK2, CAMLG, CAMTA1, CAMTA2, CAND1, CAPG, CAPN1, CAPN11, CAPN15, CAPN5, CAPN7, CAPNS1, CAPRIN2, CAPSL, CAPZA2, CARD6, CARD8, CARD8-AS1,
CARD9, CARHSP1, CARINH, CARM1, CARMIL1, CARMIL2, CARNMT1, CARS1, CARS2, CASC2, CASC3, CASD1, CASK, CASKIN1, CASKIN2, CASP10, CASP2, CASP3, CASP6, CASP7, CASP8, CASP9, CASTOR1, CASTOR3P, CATIP,
CATSPER1, CATSPER4, CATSPERD, CATSPERG, CATSPERQ, CATSPERZ, CAV1, CAVIN2, CBFB, CBL, CBLC, CBLL1, CBLN1, CBLN2, CBR4, CBS, CBX2, CBX3P2, CBX4, CBX6, CBX8, CBY2, CBY3, CC2D1B, CC2D2B,
CCBE1, CCDC102A, CCDC107, CCDC110, CCDC117, CCDC124, CCDC127, CCDC137, CCDC142, CCDC144A, CCDC144BP, CCDC144CP, CCDC148, CCDC149, CCDC150, CCDC159, CCDC163, CCDC171, CCDC175, CCDC178, CCDC18, CCDC180, CCDC184, CCDC24, CCDC25,
CCDC33, CCDC40, CCDC42, CCDC43, CCDC47, CCDC59, CCDC6, CCDC63, CCDC66, CCDC69, CCDC7, CCDC71L, CCDC73, CCDC77, CCDC80, CCDC83, CCDC85A, CCDC85B, CCDC87, CCDC88A, CCDC88B, CCDC88C, CCDC90B, CCDC92, CCDC93,
CCDC97, CCDC9B, CCER1, CCKBR, CCL1, CCL13, CCL15, CCL16, CCL23, CCL27, CCL4, CCL8, CCM2, CCN1, CCN2, CCNA2, CCNB2, CCND1, CCNDBP1, CCNE2, CCNF, CCNG1, CCNG2, CCNJ, CCNL2,
CCNQ, CCNT1, CCNT2, CCP110, CCPG1, CCR1, CCR10, CCR5, CCRL2, CCS, CCSAP, CCSER2, CCT2, CCT3, CCT6A2P, CCT6A3P, CCT7, CCT8, CCZ1, CCZ1B, CD14, CD160, CD164, CD209, CD22,
CD274, CD276, CD2AP, CD2BP2, CD300LB, CD300LG, CD320, CD46, CD55, CD58, CD6, CD80, CD81, CD82, CD83, CD8A, CD93, CDADC1, CDAN1, CDC123, CDC14A, CDC14B, CDC20, CDC20B, CDC25B,
CDC26, CDC27, CDC34, CDC37, CDC37L1, CDC40, CDC42BPA, CDC42BPG, CDC42EP1, CDC42EP2, CDC42EP4, CDC42SE1, CDC42SE2, CDC50A, CDC6, CDC7, CDC73, CDCA4, CDCA7, CDCA8, CDH15, CDH22, CDH23, CDH24, CDHR2,
CDIPT, CDK11A, CDK11B, CDK13, CDK14, CDK17, CDK20, CDK2AP1, CDK2AP2, CDK3, CDK5, CDK5RAP1, CDK5RAP3, CDK6, CDK8, CDK9, CDKL4, CDKN1A, CDKN1C, CDKN2AIP, CDKN2C, CDKN2D, CDKN3, CDON, CDR2L,
CDRT15P3, CDRT7, CDS2, CDX1, CDYL2, CEACAM1, CEACAM18, CEACAM3, CEACAM5, CEACAM6, CEACAM8, CEBPA, CEBPB, CEBPD, CEBPE, CEBPG, CEBPZ, CECR3, CEL, CELF1, CELF3, CELF5, CELP, CELSR2, CELSR3,
CEMIP, CEMIP2, CENATAC, CEND1, CENPA, CENPB, CENPC, CENPF, CENPH, CENPL, CENPM, CENPN, CENPO, CENPS, CENPS-CORT, CENPV, CEP104, CEP120, CEP126, CEP135, CEP152, CEP162, CEP192, CEP20, CEP350,
CEP43, CEP57, CEP57L1, CEP70, CEP85, CEP89, CEP95, CERCAM, CERS1, CERS5, CES3, CES4A, CETN1, CETN3, CETN4P, CFAP157, CFAP184, CFAP20, CFAP206, CFAP210, CFAP251, CFAP276, CFAP299, CFAP410, CFAP418,
CFAP52, CFAP58, CFAP61, CFAP68, CFAP69, CFAP77, CFAP97D1, CFD, CFDP1, CFH, CFL1P1, CFLAR, CFLAR-AS1, CFP, CFTR, CGB1, CGB2, CGB7, CGRRF1, CHAC2, CHAF1A, CHAMP1, CHCHD10, CHCHD4, CHCHD5,
CHCHD6, CHCHD7, CHD1L, CHD2, CHD7, CHD9, CHEK1, CHEK2, CHGB, CHLSN, CHMP1B, CHMP4C, CHMP5, CHMP6, CHP1, CHPT1, CHRAC1, CHRM1, CHRNA5, CHRNA7, CHRNB1, CHRND, CHRNE, CHST11, CHST12,
CHST13, CHST14, CHST2, CHSY1, CHUK, CIAO1, CIAO2A, CIAO3, CIART, CIB1, CIB2, CIDEA, CILK1, CILP, CIMAP3, CIMIP2C, CIMIP5, CIROZ, CISD3, CISH, CITED1, CITED2, CITED4, CIZ1, CKAP2,
CKB, CKLF, CKLF-CMTM1, CLASP2, CLCF1, CLCN2, CLCN3, CLCNKB, CLDN1, CLDN2, CLDN23, CLDN6, CLDN9, CLEC11A, CLEC12B, CLEC16A, CLEC2A, CLGN, CLIC4, CLIC6, CLIP1, CLN3, CLOCK, CLPB, CLPP,
CLSPN, CLTA, CLTB, CLTC, CLTCL1, CLU, CLUHP3, CLUL1, CLYBL, CMC2, CMIP, CMKLR1, CMPK1, CMPK2, CMSS1, CMTM3, CMTM4, CMTM6, CMTM8, CMTR1, CNDP2, CNEP1R1, CNIH1, CNIH4, CNKSR1,
CNKSR3, CNMD, CNNM2, CNNM3, CNNM4, CNOT1, CNOT10, CNOT11, CNOT3, CNOT4, CNOT6L, CNOT7, CNOT8, CNPPD1, CNPY1, CNPY2, CNPY3, CNST, CNTFR, CNTNAP1, CNTNAP2, CNTROB, COA5, COBLL1, COCH,
COG1, COG2, COG3, COG5, COG8, COIL, COL12A1, COL13A1, COL14A1, COL16A1, COL18A1, COL1A1, COL1A2, COL20A1, COL22A1, COL23A1, COL26A1, COL27A1, COL6A2, COL6A4P1, COL8A2, COL9A2, COLEC11, COLGALT1, COLGALT2,
COMMD2, COMMD6, COMMD7, COMMD8, COMT, COMTD1, COP1, COPG2, COPRS, COPS2, COPS4, COPS5, COPS7B, COPS8, COPZ1, COPZ2, COQ10A, COQ10B, COQ2, COQ6, COQ8B, CORIN, CORO1C, CORO2A, COTL1,
COX11, COX14, COX15, COX18, COX20, COX4I1, COX5A, COX6A1, COX6C, COX7A2L, COX7B, COX8C, COXFA4L2, COXFA4L3, CPA1, CPAP, CPD, CPEB1, CPEB2, CPEB3, CPEB4, CPED1, CPLANE2, CPNE1, CPNE2,
CPNE3, CPNE4, CPNE5, CPNE7, CPNE8, CPS1-IT1, CPSF1, CPSF3, CPSF7, CPT2, CPXM1, CPZ, CR2, CRABP2, CRACR2A, CRAT, CRB2, CRBN, CRCP, CREB1, CREB3L1, CREB3L2, CREB3L4, CREB5, CREBBP,
CREBZF, CREG2, CRELD1, CREM, CRH, CRIP1, CRIP3, CRIPT, CRK, CRKL, CRLF3, CRLS1, CRMA, CRNDE, CROCCP3, CRPPA, CRY1, CRY2, CRYAA, CRYBB2P1, CRYM, CRYZ, CSAD, CSDE1, CSF1R,
CSF2, CSF3, CSGALNACT2, CSH2, CSHL1, CSK, CSMD3, CSNK1A1, CSNK1G1, CSNK1G2, CSNK2A2, CSPP1, CSRNP1, CSRNP2, CSRP2, CST1, CST2, CST6, CST9, CSTB, CSTF2, CSTF3, CT45A1, CT45A6, CT55,
CT62, CTBP2, CTCF, CTCFL, CTDNEP1, CTDP1, CTDSP1, CTDSP2, CTDSPL2, CTHRC1, CTIF, CTNNA1, CTNNA2, CTNNA3, CTNNB1, CTNNBL1, CTPS1, CTPS2, CTR9, CTSA, CTSC, CTSL, CTSO, CTTNBP2NL, CTU1,
CTXN1, CUL5, CUL7, CUL9, CUTA, CUTC, CUX1, CUX2, CX3CR1, CXADR, CXCL1, CXCL12, CXCL17, CXCL2, CXCL3, CXCR3, CXorf58, CXXC1, CXXC5, CYB561, CYB561D1, CYB561D2, CYB5D1, CYB5R1, CYB5R4,
CYBRD1, CYC1, CYFIP2, CYP20A1, CYP26A1, CYP3A4, CYP3A7, CYP46A1, CYP4V2, CYP51A1, CYREN, CYRIB, CYS1, CYSTM1, CYTH1, CYTL1, D2HGDH, DAAM2, DAB1, DAB2, DACT3, DAD1, DAGLA, DALRD3, DAP,
DAPK1, DAPK2, DAPK3, DARS2, DAZAP1, DAZAP2, DBF4, DBIL5P, DBNDD1, DBNDD2, DBP, DCAF10, DCAF12, DCAF13, DCAF15, DCAF17, DCAF5, DCAF6, DCBLD1, DCLK3, DCLRE1A, DCLRE1B, DCP1B, DCTD, DCTN1,
DCTN2, DCTN4, DCTN6, DCTPP1, DCUN1D2, DCUN1D4, DCXR, DDAH1, DDAH2, DDB2, DDHD2, DDIAS, DDIT3, DDIT4, DDOST, DDX1, DDX10, DDX11, DDX11L10, DDX18, DDX20, DDX21, DDX23, DDX27, DDX3X,
DDX41, DDX42, DDX46, DDX47, DDX5, DDX50, DDX51, DDX55, DDX6, DDX60, DEAF1, DECR1, DECR2, DEDD, DEF6, DEF8, DEFA10P, DEFB121, DEFB123, DEFB132, DEFB133, DEK, DENND1A, DENND1B, DENND1C,
DENND2C, DENND3, DENND4A, DENND4B, DENND6B, DENR, DEPDC1, DEPDC1B, DEPDC5, DEPP1, DEPTOR, DESI2, DET1, DEXI, DFFB, DGAT1, DGAT2, DGCR2, DGCR5, DGCR6, DGCR6L, DGCR8, DGKA, DGKD, DGKE,
DGKH, DHDH, DHFR, DHPS, DHRS11, DHRS13, DHRS3, DHRS4, DHRS4-AS1, DHRS4L1, DHRS7, DHTKD1, DHX34, DHX35, DHX8, DHX9, DIAPH1, DIDO1, DIP2A, DIP2B, DIPK1A, DIPK2A, DIRAS3, DIRC3, DISP2,
DISP3, DKC1, DKK1, DKK2, DKK3, DKKL1, DLAT, DLEC1, DLEU1, DLG4, DLG5, DLK2, DLL3, DLL4, DLX1, DLX2, DLX3, DMAC2, DMAC2L, DMAP1, DMC1, DMKN, DMTF1, DMTN, DMXL2,
DNAAF1, DNAAF2, DNAAF3, DNAAF9, DNAH11, DNAH3, DNAH7, DNAI4, DNAI7, DNAJA2, DNAJB1, DNAJB2, DNAJB8-AS1, DNAJB9, DNAJC1, DNAJC11, DNAJC14, DNAJC16, DNAJC17, DNAJC21, DNAJC22, DNAJC30, DNAJC7, DNAJC9, DNAJC9-AS1,
DNASE1, DNER, DNLZ, DNM1, DNM1L, DNM2, DNMBP, DNMT3A, DNMT3B, DNPEP, DNPH1, DNTTIP1, DOC2GP, DOCK11, DOCK3, DOCK5, DOCK6, DOCK8, DOCK8-AS1, DOCK9, DOK2, DONSON, DOP1A, DPAGT1, DPEP3,
DPF2, DPH1, DPH2, DPH7, DPP3, DPP7, DPP8, DPP9, DPY19L1, DPY19L4, DPYSL4, DPYSL5, DRAM1, DRC12, DRC2, DRC8, DRD1, DRD3, DSC2, DSCR4, DSCR8, DSCR9, DSEL, DSN1, DSTN,
DTD1, DTL, DTNBP1, DTWD1, DTWD2, DTX2, DTX4, DUS1L, DUS4L, DUSP1, DUSP10, DUSP11, DUSP12, DUSP13B, DUSP14, DUSP16, DUSP18, DUSP19, DUSP2, DUSP22, DUSP23, DUSP28, DUSP3, DUSP4, DUSP5,
DUSP7, DUSP9, DVL1, DYNC1I2, DYNC1LI2, DYNC2H1, DYNC2I1, DYNLL1, DYNLL2, DYNLT2, DYRK1A, DYRK2, DYRK3, DYSF, DZIP1L, E2F1, E2F2, E2F3, E2F5, E4F1, EAF1, EAF2, EARS2, ECD, ECE2,
ECI1, ECI2, ECSIT, EDAR, EDARADD, EDEM2, EDEM3, EDN1, EEA1, EEF1A2, EEF1D, EEF1E1, EEF1E1-BLOC1S5, EEF2, EEF2K, EEIG1, EEIG2, EEPD1, EFCAB11, EFCAB13, EFCAB14, EFHD1, EFNA2, EFNA4, EFNB1,
EFNB2, EFR3B, EGFLAM, EGLN2, EGR1, EGR2, EGR3, EGR4, EHBP1L1, EHD1, EHD2, EHD3, EHD4, EI24, EID2, EID2B, EIF1, EIF1AD, EIF1B, EIF2AK3, EIF2B2, EIF2B4, EIF2B5, EIF2D, EIF2S1,
EIF2S3, EIF3B, EIF3F, EIF3G, EIF3J, EIF4E, EIF4E2, EIF4EBP1, EIF4EBP2, EIF4EBP3, EIF4ENIF1, EIF4G3, EIF4H, EIF5, EIF5A, EIF5B, EIPR1, ELAC1, ELAPOR1, ELAPOR2, ELAVL3, ELAVL4, ELF3, ELF4, ELF5,
ELFN1, ELFN2, ELK4, ELL, ELL2, ELL3, ELMO1, ELMO2, ELMO3, ELMOD2, ELN, ELOA2, ELOF1, ELOVL1, ELOVL2, ELOVL4, ELOVL7, ELP1, ELP2, ELP3, ELP5, ELP6, EMC1, EMC4, EMC8,
EMC9, EME2, EMID1, EML3, EML5, EML6, EMP2, EN1, ENC1, ENDOD1, ENDOG, ENKD1, ENO1, ENO1-AS1, ENOPH1, ENOSF1, ENPP1, ENTPD3, ENTPD4, ENTPD5, ENTPD6, ENTREP3, EOGT, EOLA2, EP300,
EP400, EPAS1, EPB41L4A, EPB41L4A-AS1, EPB41L4B, EPB42, EPC1, EPC2, EPCIP-AS1, EPDR1, EPGN, EPHA1, EPHA10, EPHA2, EPHA4, EPHB1, EPHB2, EPHB3, EPHB4, EPHB6, EPHX1, EPHX2, EPM2A, EPM2AIP1, EPN2,
EPN3, EPO, EPOP, EPOR, EPPIN, EPPIN-WFDC6, EPRS1, EPX, ERAP1, ERBB3, ERBIN, ERCC4, ERCC5, ERCC6, ERCC6L2, ERCC6L2-AS1, ERF, ERGIC1, ERI1, ERI2, ERICH6, ERLEC1, ERLIN2, ERMAP, ERMARD,
ERMN, ERMP1, ERO1B, ERP27, ERP29, ERVK13-1, ESAM, ESCO1, ESCO2, ESPL1, ESPN, ESRP1, ESRRA, ESS2, ESYT1, ESYT2, ETF1, ETFDH, ETFRF1, ETHE1, ETS2, ETV1, EVC, EVC2, EVI5L,
EXD1, EXD3, EXO1, EXOC2, EXOC3L4, EXOC6B, EXOC8, EXOG, EXOSC10, EXOSC2, EXOSC3, EXOSC6, EXOSC8, EXT2, EXTL3, EYA3, EZH1, F10, F11R, F2R, F2RL1, F2RL3, F5, FA2H, FAABTP,
FAAP100, FAAP24, FABP5, FADS1, FADS3, FADS6, FAF1, FAF2, FAH, FAHD1, FAHD2A, FAIM2, FAM107A, FAM107B, FAM111A, FAM117A, FAM120A, FAM120AOS, FAM124A, FAM124B, FAM131C, FAM133B, FAM149B1, FAM156A, FAM161B,
FAM162A, FAM167A, FAM167B, FAM168A, FAM170B, FAM171A2, FAM171B, FAM174C, FAM177B, FAM178B, FAM184A, FAM193A, FAM193B, FAM194C, FAM199X, FAM201A, FAM20B, FAM215A, FAM216A, FAM217B, FAM220A, FAM222A, FAM225A, FAM225B, FAM227B,
FAM229B, FAM234A, FAM234B, FAM241A, FAM241B, FAM32A, FAM3C, FAM43A, FAM47E, FAM47E-STBD1, FAM50A, FAM50B, FAM53B, FAM53C, FAM66B, FAM66C, FAM66D, FAM76A, FAM76B, FAM78A, FAM78B, FAM86C2P, FAM86DP, FAM89B, FAM8A1,
FANCA, FANCF, FANCI, FANCM, FANK1, FAR1, FARP1, FARP2, FASN, FASTKD4, FAT1, FATE1, FAXC, FBH1, FBL, FBN3, FBRS, FBRSL1, FBXL13, FBXL14, FBXL19-AS1, FBXL8, FBXL9P, FBXO11, FBXO15,
FBXO16, FBXO17, FBXO22, FBXO24, FBXO28, FBXO30, FBXO31, FBXO32, FBXO33, FBXO34, FBXO38, FBXO4, FBXO42, FBXO43, FBXO46, FBXO48, FBXO6, FBXO7, FBXW11, FBXW5, FCGBP, FCHO2, FCHSD1, FCHSD2, FCN3,
FCSK, FDPS, FDX1, FDXACB1, FEM1A, FEM1B, FEN1, FER, FERMT2, FERMT3, FES, FFAR1, FFAR3, FGD6, FGF1, FGF13, FGF14-IT1, FGF18, FGF19, FGF2, FGF7, FGF8, FGF9, FGFBP2, FGFBP3,
FGFR1, FGFR4, FGFRL1, FHIP1A, FHIP2A, FHIP2B, FHIT, FHL3, FHOD1, FHOD3, FIBCD1, FIBP, FICD, FIG4, FIGLA, FIMP1, FIS1, FITM2, FJX1, FKBP10, FKBP1A, FKBP1A-SDCBP2, FKBP3, FKBP5, FKBP7,
FKBP8, FKBPL, FLJ13224, FLJ21408, FLJ25758, FLJ33534, FLJ36000, FLJ36777, FLJ42351, FLJ44511, FLJ45513, FLNA, FLNB, FLNC, FLOT2, FLT3LG, FLT4, FLVCR1, FLVCR1-DT, FLVCR2, FLYWCH2, FMC1, FMNL3, FMO4, FMO5,
FMOD, FNBP1, FNBP1L, FNDC1, FNDC3B, FNDC5, FNDC8, FNIP1, FNTA, FNTB, FOSB, FOXA1, FOXA2, FOXA3, FOXD2, FOXD3, FOXG1, FOXH1, FOXJ2, FOXJ3, FOXL2, FOXL2NB, FOXM1, FOXN2, FOXO1,
FOXO3, FOXS1, FPGS, FRA10AC1, FRAT2, FREM3, FRG1, FRG1BP, FRMD6-AS1, FRRS1, FRS2, FRS3, FSBP, FSCN1, FSD1L, FSIP2, FST, FSTL4, FTCDNL1, FTO, FTSJ1, FTSJ3, FTX, FUBP1, FUCA1,
FUCA2, FUNDC1, FUT2BP, FUT8, FUZ, FXN, FXR1, FXR2, FXYD3, FXYD5, FXYD7, FYB2, FYN, FYTTD1, FZD1, FZD4, FZD5, FZD7, FZD8, FZD9, G3BP1, G6PC3, GAA, GAB1, GAB2,
GAB4, GABARAP, GABARAPL3, GABBR2, GABPA, GABPB2, GABRA5, GABRB1, GABRE, GAD1, GADD45A, GADD45B, GADD45G, GAGE12F, GAGE2C, GAGE2E, GAGE4, GAGE5, GAGE7, GAK, GAL3ST3, GAL3ST4, GALE, GALK1, GALK2,
GALNS, GALNT10, GALNT11, GALNT16, GALNT18, GALNT2, GALNT4, GALNT7, GALT, GAMT, GAPDH, GAPVD1, GAREM1, GAREM2, GARIN1A, GAS1, GAS2L1, GAS5, GAS6, GASK1B, GATA2, GATA3, GATA6, GATAD1, GATAD2A,
GATAD2B, GATB, GATD1, GBA1, GBA1LP, GBE1, GBX1, GBX2, GCFC2, GCG, GCH1, GCHFR, GCLC, GCLM, GDAP1L1, GDAP2, GDE1, GDF1, GDF11, GDF15, GDF5, GDF6, GDF7, GDF9, GDI2,
GDPD1, GDPD3, GDPD5, GDPGP1, GEM, GEMIN4, GEMIN7, GEMIN8P4, GET4, GFER, GFI1, GFI1B, GFM1, GFM2, GFOD1, GGA1, GGA3, GGACT, GGCT, GGCX, GGNBP1, GGNBP2, GGPS1, GGT6, GGT7,
GGT8P, GGTA1P, GGTLC2, GH1, GH2, GHITM, GHR, GHRH, GID8, GIGYF1, GIMAP1, GIMAP1-GIMAP5, GIMAP5, GINM1, GINS2, GINS4, GIPC3, GIT2, GJA10, GJC1, GJC3, GJD3, GK5, GKAP1, GLA,
GLB1L2, GLB1L3, GLCCI1, GLI1, GLIPR1L1, GLIPR1L2, GLIPR2, GLIS2, GLMN, GLO1, GLOD4, GLOD5, GLP2R, GLRA1, GLRA2, GLRX2, GLTP, GLTPD2, GLUD2, GLUL, GMEB1, GMFB, GMIP, GMNN, GMPPA,
GMPR, GMPS, GNA13, GNA14, GNAI3, GNAS, GNAS-AS1, GNAT1, GNB1L, GNPDA1, GNPDA2, GNPTAB, GOLGA1, GOLGA8A, GOLGA8B, GOLIM4, GOLM2, GOLPH3, GOLPH3L, GOLT1A, GON7, GOPC, GORASP1, GORASP2, GOSR1,
GOT1L1, GOT2, GP1BB, GP2, GP6, GPAT4, GPATCH4, GPBP1L1, GPC6, GPCPD1, GPER1, GPI, GPKOW, GPN3, GPR108, GPR137C, GPR142, GPR156, GPR160, GPR17, GPR3, GPR35, GPR37, GPR37L1, GPR39,
GPR55, GPR62, GPR68, GPRASP2, GPRC5A, GPRC5B, GPRIN1, GPS2, GPSM2, GPT2, GPX5, GPX8, GRAMD1C, GRB10, GRB2, GREB1, GRHL1, GRIA4, GRIK3, GRIK4, GRIN2A, GRIN2C, GRIN2D, GRIN3A, GRIN3B,
GRK2, GRK4, GRK5, GRM4, GRM8, GRN, GRPR, GRSF1, GRWD1, GRXCR2, GSDMB, GSDMD, GSE1, GSK3A, GSN, GSPT1, GSR, GSS, GSTA4, GSTK1, GSTP1, GSTZ1, GTF2E2, GTF2F1, GTF2H5,
GTF2I, GTF3A, GTF3C2, GTPBP10, GTPBP2, GTPBP3, GTPBP4, GTSE1, GTSE1-DT, GUCY1A2, GUCY2EP, GUK1, GULP1, GUSBP1, GUSBP2, GUSBP4, GXYLT1, GXYLT2, GYG1, GYS1, H1-10, H1-10-AS1, H1-2, H19, H2AC13,
H2AC17, H2AC20, H2AC21, H2AC25, H2AC2P, H2AC4, H2AC8, H2AX, H2AZ1, H2AZ2, H2BC13, H2BC17, H2BC21, H2BC26, H2BC8, H2BC9, H3-3A, H3-3B, H3C10, H3C12, H3C2, H3C7, H3P6, H4C16, H4C2,
H4C3, H4C4, H4C5, H4C9, H6PD, HACD1, HACD3, HACE1, HACL1, HACL2, HADHA, HADHB, HAGH, HAO2, HAPLN1, HAPLN2, HAPLN3, HAPSTR1, HAR1A, HARBI1, HARS1, HARS2, HAS2, HAS3, HASPIN,
HAUS3, HAUS5, HAUS6, HAUS7, HAX1, HBEGF, HBP1, HBQ1, HCFC1, HCG11, HCG18, HCG25, HCN1, HCN2, HCN3, HCRT, HCRTR1, HDAC10, HDAC11, HDAC2, HDAC3, HDAC4, HDAC5, HDAC7, HDDC3,
HDGF, HDGFL3, HDHD5, HDLBP, HEATR3, HEATR5A, HEATR6, HEBP1, HEBP2, HECA, HECTD1, HECTD2, HECTD3, HELQ, HELZ, HELZ2, HEPACAM, HEPACAM2, HERC1, HERC3, HERC5, HERC6, HERPUD1, HERPUD2, HES1
